Organism: Homo sapiens
Source: Harmonizome dataset HMDB Metabolites of Enzymes
Set type: metabolite
Association: protein-metabolite associations by manual literature curation
Measurement: association by literature curation

Genes (34):
MOGAT3, MGLL, PLB1, CEL, CPT1A, CPT1B, LIPC, SLC27A1, LIPA, DGAT2, APOA5, P4HB, LIPE, LIPF, PNLIPRP1, MOGAT1, APOA1, APOE, CD36, CES1, APOB, MTTP, LIPG, PNLIP, CPT2,
MOGAT2, PNLIPRP2, APOA4, PNPLA3, DGAT1, APOC3, CETP, PNPLA4, LPL

Gene set: TG(14:1(9Z)/24:1(15Z)/20:4(8Z,11Z,14Z,17Z))
Link: http://www.hmdb.ca/metabolites/HMDB48064
